GO term: axon extension
Species: Caenorhabditis elegans
Database: Gene Ontology annotations
Description: Long distance growth of a single axon process involved in cellular development.
Identifier: GO:0048675
Synonyms: axon extension involved in development
Parent terms: is a neuron projection extension; part of axonogenesis
Child terms with annotated genes: axon extension involved in regeneration (1); axon extension involved in axon guidance (12)
Aspect: biological process
Evidence codes: IBA biological aspect of ancestor; IGI genetic interaction; IMP mutant phenotype

Genes annotated directly (4):
- dmd-3 (Doublesex- and mab-3-related transcription factor dmd-3): involved in, IMP PMID:28065609
- enu-3.1 (ENhancer of Uncoordination): involved in, IGI with unc-5 PMID:21295567; IMP PMID:21295567
- kal-1 (WAP-type 'four-disulfide core): involved in, IMP PMID:11874923
- klc-2 (Kinesin light chain): involved in, IMP PMID:15563606

Genes annotated directly: involved in, IBA (4):
- alfa-1 (ALS/FTD Associated gene homolog)
- T07F12.4 (Protein kinase domain-containing protein)
- unc-51 (Serine/threonine-protein kinase unc-51)
- Y105C5A.24 (Protein kinase domain-containing protein)

Further genes annotated to more specific terms (12):
- enu-3.3 (ENhancer of Uncoordination)
- enu-3.5 (ENhancer of Uncoordination)
- rac-2 (Ras-related protein rac-2)
- mig-2 (Ras-related C3 botulinum toxin substrate 1;Signal recognition particle protein)
- enu-3.2 (ENhancer of Uncoordination)
- pink-1 (Serine/threonine-protein kinase pink-1, mitochondrial)
- dgn-1 (Dystroglycan 1)
- ced-10 (Ras-related protein ced-10)
- lrk-1 (Leucine-rich repeat serine/threonine-protein kinase 1)
- unc-130 (Forkhead box protein unc-130)
- dlk-1 (Mitogen-activated protein kinase kinase kinase dlk-1)
- enu-3.6 (ENhancer of Uncoordination)
